cilium movement
Drosophila melanogaster, Gene Ontology annotations

The directed, self-propelled movement of a cilium.

Identifier: GO:0003341
Synonyms: microtubule-based flagellum movement
Parent terms: is a microtubule-based movement
Child terms with annotated genes: epithelial cilium movement involved in extracellular fluid movement (1); cilium movement involved in cell motility (73)
Aspect: biological process
Evidence codes: IBA biological aspect of ancestor; IDA direct assay; IEA electronic annotation; ISS sequence or structural similarity

Genes annotated directly (4):
- CCDC151 (Coiled-coil domain containing protein 151): involved in, IEA; IBA; ISS PMID:24067530
- Ccdc39 (Coiled-coil domain containing protein 39): involved in, IEA; ISS
- Dic61B (Dynein intermediate chain at 61B): involved in, IDA PMID:22145020; IBA
- l(2)41Ab (lethal (2) 41Ab): acts upstream of or within, ISS

Genes annotated directly: involved in, ISS (7):
- CG13202 (uncharacterized protein)
- CG13502 (uncharacterized protein)
- CG13901 (uncharacterized protein)
- Dhc1 (Dynein heavy chain 1)
- Dhc93AB (Dynein heavy chain at 93AB)
- Dnaaf5 (Dynein axonemal assembly factor 5)
- Dnali1 (Dynein axonemal light intermediate chain 1)

Genes annotated directly: involved in, ISS; IBA (5):
CG10859 CG13930 CG1571 CG9313 Dnai2

Genes annotated directly: involved in, IBA (5):
- CG6614 (uncharacterized protein)
- CG15547 (uncharacterized protein)
- CG14339 (uncharacterized protein)
- Rsph4a (Radial spoke head protein 4a)
- nmdyn-D6 (nmdyn-D6)

Genes annotated directly: involved in, IEA (4):
Dnah3 CG17687 Dnaaf4 CG34124

Further genes annotated to more specific terms (67):
alphaTub84D, ana1, asl, asun, B9d2, btv, Bug22, Cby, Cep135, CG12395, CG13032, CG13855, CG14325, CG16719, CG17118, CG17450, CG30268, CG30275, CG3085, CG32086, CG32819, CG32820, CG3339, CG33489, CG33490,
CG34297, CG6980, CG9222, Dhc16F, Dhc36C, Dhc62B, Dhc98D, dila, Dnaaf3, Dpy-30L2, Fmr1, Gas8, gudu, hmw, jar, JYalpha, kl-2, kl-3, Klp59D, lobo, mmm, Mst84Da, Mst84Db, Mst84Dc, Mst84Dd,
nsr, Ntl, orb2, Pkd2, Rsph9, sac, SAK, tctn, Tektin-A, Tektin-C, tous, TTLL1A, TTLL1B, TTLL3A, TTLL3B, unc, Zmynd10
